# Muenke syndrome

Organism: Xenopus laevis
Source: Alliance of Genome Resources disease annotations
Evidence codes: IEA electronic annotation

A craniosyntosis characterized by autosomal dominant inheritance, uni- or bicoronal synostosis, macrocephaly, midfacial hypoplasia, and developmental delay that has material basis in a pro250 to agr (P250R) heterozygous mutation in the FGFR3 gene on chromosome 4p16.3.

Associated genes (2):
- fgfr3.S (fibroblast growth factor receptor 3 (achondroplasia, thanatophoric dwarfism) S homeolog): implicated via orthology, IEA based on FGFR3 (Hsa)
- fgfr3.L (fibroblast growth factor receptor 3 (achondroplasia, thanatophoric dwarfism) L homeolog): implicated via orthology, IEA based on FGFR3 (Hsa)

Identifier: DOID:0060703
Synonyms: FGFR3-associated coronal synostosis; FGFR3-related craniosynostosis; MNKES; Muenke nonsyndromic coronal craniosynostosis; syndrome of coronal craniosynostosis
Parent terms: is a autosomal dominant disease; is a syndrome; is a craniosynostosis
